Oncogenic osteomalacia
Homo sapiens, Enrichr library Rare Diseases AutoRIF Gene Lists

Set type: genes associated with a disease
Resource: https://amp.pharm.mssm.edu/geneshot/

Genes (49):
- PTH2 (parathyroid hormone 2)
- NCAM1 (neural cell adhesion molecule 1)
- PDPN (podoplanin)
- MOK (MOK protein kinase)
- POMC (proopiomelanocortin)
- SRC (SRC proto-oncogene, non-receptor tyrosine kinase)
- OAT (ornithine aminotransferase)
- SSTR3 (somatostatin receptor 3)
- KRAS (KRas proto-oncogene, GTPase)
- SSTR1 (somatostatin receptor 1)
- RAN (RAN, member RAS oncogene family)
- MKI67 (marker of proliferation Ki-67)
- SST (somatostatin)
- FGF7 (fibroblast growth factor 7)
- SSTR2 (somatostatin receptor 2)
- MAK (male germ cell associated kinase)
- LUM (lumican)
- PALM (paralemmin)
- CD44 (CD44 molecule (IN blood group))
- STAT6 (signal transducer and activator of transcription 6)
- RBP4 (retinol binding protein 4)
- CTNS (cystinosin, lysosomal cystine transporter)
- PGP (phosphoglycolate phosphatase)
- GDA (guanine deaminase)
- SSTR5 (somatostatin receptor 5)
- DMP1 (dentin matrix acidic phosphoprotein 1)
- GALNT3 (polypeptide N-acetylgalactosaminyltransferase 3)
- GNAS (GNAS complex locus)
- ERG (ETS transcription factor ERG)
- SLC34A1 (solute carrier family 34 member 1)
- MSN (moesin)
- SFRP4 (secreted frizzled related protein 4)
- FGF1 (fibroblast growth factor 1)
- FGFR1 (fibroblast growth factor receptor 1)
- PTH (parathyroid hormone)
- SATB2 (SATB homeobox 2)
- CD34 (CD34 molecule)
- TYR (tyrosinase)
- CD4 (CD4 molecule)
- ANG (angiogenin)
- CASP3 (caspase 3)
- MEPE (matrix extracellular phosphoglycoprotein)
- RGCC (regulator of cell cycle)
- FN1 (fibronectin 1)
- PDGFRB (platelet derived growth factor receptor beta)
- FGF23 (fibroblast growth factor 23)
- PDGFRA (platelet derived growth factor receptor alpha)
- PTHLH (parathyroid hormone like hormone)
- PHEX (phosphate regulating endopeptidase X-linked)
